regulation of neutrophil chemotaxis (GO:0090022)
Mus musculus, miEAA, GO Annotations indirect mature

microRNAs (1):
mmu-miR-181a-5p
